Organism: Homo sapiens
Source: miEAA, NPInter mature

microRNAs (30):
hsa-miR-520a-5p, hsa-miR-130a-3p, hsa-miR-92a-1-5p, hsa-miR-4770, hsa-miR-520f-3p, hsa-miR-6088, hsa-miR-92b-3p, hsa-miR-520d-5p, hsa-miR-6884-5p, hsa-miR-33a-3p, hsa-miR-33b-3p, hsa-miR-25-3p, hsa-miR-371a-3p, hsa-miR-367-3p, hsa-miR-670-5p, hsa-miR-3184-3p, hsa-miR-363-5p, hsa-miR-216a-3p, hsa-miR-379-3p, hsa-miR-520c-3p, hsa-miR-485-3p, hsa-miR-23c, hsa-miR-423-5p, hsa-miR-143-3p, hsa-miR-520e-3p,
hsa-miR-302d-3p, hsa-miR-136-3p, hsa-miR-373-3p, hsa-miR-526b-3p, hsa-miR-520b-3p

microRNA set: ZBTB8OS
